Transcription factor: ZNF747 (zinc finger protein 747)
Species: Homo sapiens
Database: ChEA3, GTEx co-expression library
Content: the 300 genes whose expression follows the factor's most closely across GTEx samples

Co-expressed genes (300):
ZNF174, MTFMT, TMEM186, NR1H2, UBOX5, MUL1, MAF1, CDPF1, BOLA1, ZNF865, MRPL10, ZNF784, KBTBD4, ZC3H10, DDX19A, SVIL, ZSCAN21, RPTOR, SLC2A4, DNAJB5, AAR2, BECN1, FAM185A, NFIC, THAP11,
BCL7B, TIMM44, ZNF407, ZNF71, TADA2B, NAA60, ZNF48, MAP3K20, NRDE2, RPUSD2, CHMP6, LRRC47, BRF2, ACOT2, POLR2C, TYW2, PTCD1, MEF2D, PCGF6, SNAPIN, PARL, GYG1, SNAPC5, ZBTB45, COQ7,
MRPS17, POLR3GL, CBLL1, SYNPO2, TOLLIP-DT, RNF25, JPH2, RDH14, NUBP1, SCYL1, TIRAP, NEXN, MBNL1-AS1, LYSMD1, CCDC107, TRIM52-AS1, INTS12, TMOD1, ZC3HC1, SYNC, ZNF79, ALKBH1, MPV17L2, KAT5, TAF6L,
TTF1, UBIAD1, NIBAN1, ZSWIM1, GLYR1, EPM2A, SMIM26, PSMC1, PIGBOS1, ZNG1B, ZNF777, IRF2BP1, SDHAF2, CDC37L1, FKRP, MED27, SATL1, SGCA, SDHAF1, INPP5A, PRDM11, SRF, CHCHD4, SPEG, POPDC1,
DUSP3, PEX39, GPATCH3, HACD1, CFL2, ENY2, LENG1, CTF1, GTF2IRD2B, CHRAC1, GIN1, C6orf47, ERCC6L2-AS1, TIMM22, ACTR1A, USP39, MRPL46, VPS29, MRPS18C, PALLD, MTCP1, COQ6, KCNQ4, SORBS1, ZNF764,
HSPB8, GPKOW, TIMM29, MYO6, PRKRA, THOC5, ZNF584, MALSU1, MIF4GD, CCDC69, MRPL58, LSM1, ARMC8, MITF, ZDHHC4, PSMD7, MRPL20, KPNA1, TSTD2, TOR1AIP1, TPM1, MRPS18A, AMOTL1, TRMT61B, PRCC,
UFSP1, LSM10, GPN3, KLHL21, TIMM17B, FILIP1, TMEM203, ELAC2, RPP14, PRKAG1, SNF8, SERF1A, GTF2IRD2, ASB2, C22orf39, ELP3, PDLIM3, ARHGAP10, CRADD, TBC1D1, ACOT1, ZNF629, ZNF408, FBXO30, THAP1,
PSMB6, FHL1, ZNF324B, E2F6, NCBP2AS2, SRRD, TPM2, RAB30-DT, SLC25A26, JMJD4, FBXL12, FKBP5, WDR25, FYCO1, ZNF778, VEZF1, RPP25L, MRPL2, C10orf143, EHBP1L1, SIVA1, TACO1, NSMCE2, TMLHE, USP19,
WBP4, DIP2C, MIR4458HG, ALKBH3, SLX9, VCL, DET1, ASMTL, SYNM, ZNF362, DPH3, PCIF1, HDAC4, OPN1SW, PET117, PDCL3, PDHB, VPS72, SETD1B, BCL2L13, ZNF446, ADHFE1, EEFSEC, KCNMB1, KIAA1143,
MMADHC, TOB1-AS1, INTS5, AIMP2, SCMH1, MOB2, RAP2C-AS1, DPF2, JMJD8, PPP1R12B, ZNF236-DT, ALDH1B1, TAF5L, FAM89B, PLAA, PDZRN3, MDP1, DDX28, LINC00863, GUCD1, RNF5, SLMAP, POP4, LYSET, PARS2,
TANGO6, PRKACA, RERE, NKIRAS2, PRR34, UFD1, TSLIG1, CCDC127, PPP1CB, RGP1, HCCS, THAP7, ABRAXAS2, TTC33, PRKAB2, PGM5, RNF121, FXN, MAIP1, KCNMA1, PLEKHF1, COX11, HMGN3-AS1, PANK4, OSTM1,
CZIB, ANAPC15, ZNF142, SLC25A12, ZNF576, FBXO38, SDR39U1, MBLAC1, RNASEH1, HACL1, FASTKD5, DNAJC19, ASB8, NFE2L1, KCTD18, ZNF155, PTGES3L, CAPZA2, UTP11, WDCP, CHURC1, DMPK, TIGD5, ZNRD2, NFU1
